formaldehyde catabolic process
Rattus norvegicus, Gene Ontology annotations

The chemical reactions and pathways resulting in the breakdown of formaldehyde (methanal, H2C=O), the simplest aldehyde.

Identifier: GO:0046294
Synonyms: formaldehyde breakdown; formaldehyde catabolism; formaldehyde degradation; methanal catabolic process; methanal catabolism
Parent terms: is a small molecule catabolic process; is a aldehyde catabolic process; is a formaldehyde metabolic process; is a cellular detoxification of aldehyde
Aspect: biological process
Evidence codes: IBA biological aspect of ancestor; IEA electronic annotation; ISO sequence orthology

Genes annotated directly (3):
- Adh4 (alcohol dehydrogenase 4 (class II), pi polypeptide): involved in, IBA
- Adh5 (alcohol dehydrogenase 5 (class III), chi polypeptide): acts upstream of or within, ISO | involved in, IEA; IBA
- Esd (esterase D): involved in, IEA
